Organism: Homo sapiens
Source: Harmonizome dataset GeneRIF Biological Term Annotations
Set type: biological term
Association: gene-biological term associations from literature-supported statements describing functions of genes
Measurement: association by literature curation

Genes (443):
ABCA2, ABCB1, ABCC2, ABCD4, ABCG2, ABL1, ACO1, ACOT12, ACTN1, ACTN4, ADAM9, ADAMTS13, ADAMTS18, ADIPOQ, ADRA2A, ADRB2, AGA, AGPAT2, AGPAT3, AGTR1, AHCY, AICDA, AIFM1, ALOX15, AMER2,
APC, APEX1, APOA1, APOE, APP, ARHGDIB, ARRB2, ASIC1, ATG5, ATP6V0A1, AXIN2, B3GNT8, BAX, BCAR1, BCAR3, BCL2, BCL2L1, BDNF, BEST1, BLK, BMP4, BRAF, BRCA1, BRCA2, BRWD3,
BSG, CACNA1A, CASP8, CASR, CAT, CAV1, CBX1, CCN2, CD14, CD44, CDC42, CDH1, CDK2, CDK9, CDKN1A, CDO1, CEBPB, CFL1, CFTR, CHAT, CHGA, CLCNKB, CLDN11, CLDN2, CLIC4,
CPB2, CREB1, CSF1, CSF1R, CSNK2A1, CTNNB1, CTSK, CTTN, CUL1, CXADR, CXCL12, CXCL14, CXCL8, CYBA, CYCS, CYP11B1, CYP11B2, CYP1A1, CYP1A2, CYP21A2, CYP2D6, CYP3A4, CYSLTR2, DAZAP1, DCANP1,
DEFB1, DERL1, DIO2, DKC1, DLL1, DLX3, DRD2, DSP, DUSP1, DYRK1A, E2F1, EEF2K, EFEMP1, EGFR, EGR2, EHF, EIF2AK2, EIF4E, ELAVL4, ENG, ERBB2, ERBB3, ERCC2, ESR1, ESRRA,
EYA1, EZH2, F2, F2R, F2RL1, F3, F8, F9, FABP6, FADS1, FAS, FCGR2C, FGFR4, FLT1, FLT3, FOXO1, FOXP2, FOXP3, FYN, FZD3, GATA3, GATA4, GCK, GDNF, GHRL,
GJA1, GJA5, GLA, GPD1L, GPX1, GRIN2A, H19, H2AZ1, HAX1, HDAC1, HDAC2, HDAC3, HDAC6, HFE, HGF, HK2, HLA-A, HMGA2, HMGCR, HNF1A, HNRNPA1, HNRNPD, HRAS, HSP90AA1, HSPB1,
HTR2A, ICAM1, IFNB1, IFNG, IFT57, IGF1R, IGFBP1, IGFBP6, IKBKB, IL1B, IL21, IL21R, IL3, IL4, IL4R, IL6, ILF3, INHBA, INSR, IRF1, ITGA3, ITGA5, ITGA6, ITGB1, ITGB3,
ITGB4, ITGB8, ITPA, JAK2, JUN, KAT2B, KAT5, KAT7, KCNE2, KCNH2, KCNJ10, KCNMB4, KEAP1, KLF4, KMT5A, LAMC2, LBP, LILRA2, LMNA, LMO4, LPCAT1, LPL, LRP1, LRRK2, LY96,
MAF, MAP4K3, MAPK14, MAPRE1, MAPT, MBL2, MBNL1, MCM7, MDM2, MDM4, MED23, MEF2D, MEIS1, MET, MIR100, MIR106B, MIR132, MIR138-2, MIR146A, MIR152, MIR184, MIR20A, MIR21, MIR221, MIR222,
MIR25, MIR26A1, MIR26A2, MIR375, MIR378A, MIR499A, MIR502, MIR99A, MIRLET7C, MITF, MLST8, MMP13, MMP9, MPO, MSX2, MT3, MTDH, MTOR, MUC4, MYC, MYCN, MYD88, MYH10, MYOD1, NAE1,
NAT2, NCF2, NCOA1, NCSTN, NEDD4, NEWENTRY, NFATC2, NFKB1, NFKBIA, NKX3-1, NLGN3, NOS3, NOTCH1, NOTCH4, NPHS2, NPSR1, NR1D2, NR1I2, NR3C1, NR4A3, NR5A1, NRG1, NRTN, NTRK1, NTRK2,
NTRK3, NUMB, NUP155, OLIG2, ORM1, PDK1, PF4, PIM1, PKD1, PLAT, PLAU, PNP, POU3F3, PPARG, PPARGC1A, PPM1B, PPP2R1A, PPP2R1B, PRB2, PRDX6, PRKCZ, PRL, PRNP, PRODH, PRSS1,
PSMB2, PTCH1, PTEN, PTGER1, PTGS2, RAD51, RBX1, RELN, RER1, RET, RGS7BP, RO60, RORC, RP2, RPE, RPS6KA1, RPS6KA2, RPS6KB1, RPS6KB2, RPTOR, S100A4, S100A8, S100A9, SCN1A, SCN5A,
SCNN1A, SCRIB, SEPTIN2, SEPTIN7, SERPIND1, SESN3, SFTPA1, SFTPD, SGMS1, SGMS2, SH3GL2, SIRT1, SLC19A1, SLC20A1, SLC26A4, SLC39A9, SLC6A4, SLCO1B3, SMAD6, SNAP23, SNCA, SOD1, SOD2, SOST, SOX11,
SP1, SP3, SPIB, SPOP, SPRY2, SRC, STAT3, STIM1, STIM2, STIP1, STK11, STK39, STMN1, STUB1, STXBP1, STXBP2, SUMO1, TACSTD2, TBX1, TCF3, TCF7L2, TERT, TEX14, TFF3, TGFB1,
TGFBR1, TGFBR2, TGFBR3, TGM2, TIGIT, TLR3, TLR4, TMEM25, TNF, TNFRSF11B, TNFSF10, TNFSF11, TNNC1, TNNI3, TOP2A, TOP2B, TP53, TRIM5, TRPC1, TRPV1, TUBB4A, TWIST2, UCHL1, UCP2, UGT1A4,
USP22, VCAM1, VCAN, VDR, VEGFA, VMP1, VPS39, VWF, WNK1, XKR8, XPC, XRCC1, YBX2, YWHAB, YWHAZ, ZEB1, ZMYM4, ZNF365

Set: altering
